GO term: secretory IgA immunoglobulin complex
Species: Homo sapiens
Database: Gene Ontology annotations
Description: A polymeric IgA immunoglobulin complex that is complexed with one chain of secretory component (SC). Polymeric IgA is present in mucosal areas, having been transported via a transcytosis mechanism in mucosal epithelial cells relying on the polymeric Ig receptor, a portion of which then remains bound to the polymeric IgA as secretory component.
Identifier: GO:0071751
Synonyms: secretory IgA antibody; sIgA antibody
Parent terms: is a polymeric IgA immunoglobulin complex
Child terms with annotated genes: secretory dimeric IgA immunoglobulin complex (3)
Aspect: cellular component
Evidence codes: IDA direct assay

Genes annotated directly (5):
- IGHA1 (immunoglobulin heavy constant alpha 1): part of, IDA (part of blood plasma) PMID:23250751; IDA (part of colostrum; part of blood serum) PMID:24145934; IDA PMID:32029686
- IGHA2 (immunoglobulin heavy constant alpha 2 (A2m marker)): part of, IDA (part of blood plasma) PMID:23250751; IDA (part of colostrum) PMID:24145934
- IGKV3-20 (immunoglobulin kappa variable 3-20): part of, IDA (part of blood plasma) PMID:23250751
- JCHAIN (joining chain of multimeric IgA and IgM): part of, IDA (part of blood plasma) PMID:23250751; IDA (part of colostrum; part of blood serum) PMID:24145934; IDA PMID:32029686
- PIGR (polymeric immunoglobulin receptor): part of, IDA PMID:32029686
